microRNA set: Rho GDP-dissociation inhibitor activity (GO:0005094)
Species: Homo sapiens
Database: miEAA, GO Annotations indirect mature

microRNAs (142):
- hsa-miR-1236-5p
- hsa-miR-1273h-3p
- hsa-miR-1275
- hsa-miR-1293
- hsa-miR-1343-3p
- hsa-miR-151a-5p
- hsa-miR-151b
- hsa-miR-1538
- hsa-miR-15a-5p
- hsa-miR-15b-5p
- hsa-miR-16-5p
- hsa-miR-181a-3p
- hsa-miR-183-5p
- hsa-miR-184
- hsa-miR-1908-5p
- hsa-miR-1910-3p
- hsa-miR-195-5p
- hsa-miR-200b-3p
- hsa-miR-200c-3p
- hsa-miR-211-3p
- hsa-miR-221-5p
- hsa-miR-2467-5p
- hsa-miR-298
- hsa-miR-3064-5p
- hsa-miR-3166
- hsa-miR-3183
- hsa-miR-3188
- hsa-miR-328-5p
- hsa-miR-330-5p
- hsa-miR-34a-5p
- hsa-miR-361-3p
- hsa-miR-3612
- hsa-miR-3652
- hsa-miR-3677-3p
- hsa-miR-375-3p
- hsa-miR-3912-5p
- hsa-miR-3937
- hsa-miR-3975
- hsa-miR-423-5p
- hsa-miR-424-5p
- hsa-miR-4265
- hsa-miR-4270
- hsa-miR-4283
- hsa-miR-429
- hsa-miR-4296
- hsa-miR-4316
- hsa-miR-4322
- hsa-miR-4326
- hsa-miR-4430
- hsa-miR-4435
- hsa-miR-4437
- hsa-miR-4441
- hsa-miR-4455
- hsa-miR-4483
- hsa-miR-4493
- hsa-miR-4505
- hsa-miR-4508
- hsa-miR-4514
- hsa-miR-4524a-3p
- hsa-miR-4524b-3p
- hsa-miR-4525
- hsa-miR-4651
- hsa-miR-4653-3p
- hsa-miR-4665-5p
- hsa-miR-4674
- hsa-miR-4688
- hsa-miR-4692
- hsa-miR-4695-5p
- hsa-miR-4721
- hsa-miR-4723-3p
- hsa-miR-4729
- hsa-miR-4745-3p
- hsa-miR-4747-5p
- hsa-miR-4755-3p
- hsa-miR-4757-5p
- hsa-miR-4763-5p
- hsa-miR-4765
- hsa-miR-4768-3p
- hsa-miR-4771
- hsa-miR-4783-3p
- hsa-miR-4787-5p
- hsa-miR-484
- hsa-miR-485-5p
- hsa-miR-497-5p
- hsa-miR-5010-5p
- hsa-miR-5088-5p
- hsa-miR-5196-5p
- hsa-miR-5589-5p
- hsa-miR-5787
- hsa-miR-608
- hsa-miR-625-5p
- hsa-miR-635
- hsa-miR-637
- hsa-miR-650
- hsa-miR-6504-5p
- hsa-miR-6510-5p
- hsa-miR-6511a-5p
- hsa-miR-661
- hsa-miR-663a
- hsa-miR-6739-3p
- hsa-miR-6743-5p
- hsa-miR-6744-3p
- hsa-miR-6747-5p
- hsa-miR-6751-5p
- hsa-miR-6752-5p
- hsa-miR-6754-5p
- hsa-miR-6761-5p
- hsa-miR-6768-5p
- hsa-miR-6769b-3p
- hsa-miR-6774-5p
- hsa-miR-6783-3p
- hsa-miR-6787-5p
- hsa-miR-6795-5p
- hsa-miR-6801-5p
- hsa-miR-6803-5p
- hsa-miR-6838-5p
- hsa-miR-6842-3p
- hsa-miR-6842-5p
- hsa-miR-6845-3p
- hsa-miR-6847-3p
- hsa-miR-6852-5p
- hsa-miR-6866-5p
- hsa-miR-6884-5p
- hsa-miR-6885-5p
- hsa-miR-6887-5p
- hsa-miR-6894-5p
- hsa-miR-7109-5p
- hsa-miR-7110-3p
- hsa-miR-7110-5p
- hsa-miR-7154-3p
- hsa-miR-744-5p
- hsa-miR-765
- hsa-miR-766-5p
- hsa-miR-8068
- hsa-miR-8073
- hsa-miR-877-3p
- hsa-miR-877-5p
- hsa-miR-891a-3p
- hsa-miR-891a-5p
- hsa-miR-92a-3p
- hsa-miR-95-5p
- hsa-miR-9500
